microRNA set: Extl3
Species: Mus musculus
Database: miEAA, miRTarBase mature

microRNAs (4):
- mmu-miR-15a-5p
- mmu-miR-17-5p
- mmu-miR-541-5p
- mmu-miR-7b-5p
